cellular response to osmotic stress
Canis lupus familiaris, Gene Ontology annotations

Any process that results in a change in state or activity of a cell (in terms of movement, secretion, enzyme production, gene expression, etc.) as a result of a stimulus indicating an increase or decrease in the concentration of solutes outside the organism or cell.

Identifier: GO:0071470
Synonyms: cellular osmotic response; cellular osmotic stress response
Parent terms: is a response to osmotic stress; is a cellular response to chemical stress; is a cellular response to abiotic stimulus
Child terms with annotated genes: osmosensory signaling pathway (4); intrinsic apoptotic signaling pathway in response to osmotic stress (1); cellular response to salt stress (3); cellular hyperosmotic response (5); cellular hypotonic response (3)
Aspect: biological process
Evidence codes: IEA electronic annotation

Genes annotated directly: involved in, IEA (6):
LRRC8D LRRC8E NLK PKD2 SERPINB6 TRPV4

Further genes annotated to more specific terms (11):
AQP1, ARHGEF2, CASP3, MYLK, OXSR1, SCN7A, SLC4A11, STK39, TRPV3, WNK1, ZFP36L1
